# ZNF226 (zinc finger protein 226)

Organism: Homo sapiens
Source: ChEA3, Enrichr query co-occurrence library
Content: the 300 genes that most often appear with the factor in gene lists submitted for enrichment analysis

Co-occurring genes (299):
EGR1, COLEC11, NCOA3, BHLHE40, LRIG1, DDR2, ZNF227, PDPK1, PXDN, PNISR, FANCA, ZNF302, ZNF224, CTDSP2, JUNB, POLR1B, SERPINB8, ZNF234, SMIM29, CD44, ZNF83, TXNIP, POLR1G, PIK3R1, ZNF91,
HOOK2, ARRDC3, WSB1, CDKN1A, GDF15, AURKB, GNPDA1, ANXA1, LUC7L3, FOS, ATM, SLC38A1, ITM2C, KLHL24, TRAF3, PRMT2, PRNP, DDIT4, KRCC1, HNRNPU, CREBRF, PRKCSH, UGCG, ZNF160, BAZ2B,
DDOST, BRCA1, ADM, N4BP2L2, TIMP1, NCOA7, VCAN, TSC22D1, PKN1, CREM, CCNG2, LCOR, ZNF268, IER3, TIPARP, PGF, NEURL1, IFI16, RGS2, CADPS2, TTC14, SYTL2, BCL3, FN1, ZMAT3,
SRSF11, TIA1, BTG1, GSN, NUCB2, BRWD1, ZNF12, ZKSCAN1, NABP1, MYC, DUSP5, CIRBP, MCL1, DDIT3, HECA, HOOK1, JUN, ID3, ARGLU1, RIT1, BIRC3, TGFBI, CHD6, CHEK2, CXCL10,
IL6ST, DHX8, BCL6, DUSP12, TP53INP1, CXCR4, SP100, ATF3, SGK1, CITED2, SOX4, LGALS1, CEP68, GADD45B, LAMB3, RAD50, ZNF331, ZNF260, ATXN1, VSIG2, NBR1, EMSY, PIGU, CELSR1, DIDO1,
DPYSL2, ZNF45, PCDHB16, KLF6, H2BC5, CPA4, UBA6, ARID5B, CLK4, IFIT3, ZNF43, CCND1, ZEB1, AHNAK, UBE2T, EPRS1, THBS1, MELTF, RHOB, SRCAP, SAMD9, SDC4, MCM2, NFIA, SLC1A5,
H1-2, GLRX, IFIT2, SLF2, CREB1, GLS2, ID1, PCDHGA5, NUFIP2, SOAT2, PREPL, ZNF419, ZNF222, RSRP1, HMGB2, HBP1, ASPM, ID2, ABCC5, HMGCS1, ZNF573, HHAT, TFPI, KHDC4, ZNF585A,
DST, CDKN3, DUSP6, NR2F1, SMAD3, AHSA2P, ADD3, ZNF84, ZNF493, STAT1, PGM2L1, HMOX1, TRPS1, PHF20L1, IFIT1, MAN1A1, SLC22A5, BMPR2, NIBAN1, MR1, ATP6V0E2, SORBS2, NFAT5, KLF2, TPM1,
OXR1, VEGFA, PMAIP1, LRRFIP1, TSC1, ASPH, CCNL2, ZNF638, ING4, GOPC, IRF1, ZFP36L1, TGIF1, YPEL5, TIMP2, PFKFB3, GBP2, USP9X, TSC22D3, HMGCR, PDCD4, ZNF180, ZNF606, ZNF518A, INSL6,
ZBTB20, CEMIP2, ZNF280D, SLC7A11, MBNL1, INSIG1, CALD1, UPP1, SREK1, TNRC6B, CYBRD1, GADD45A, MCM8, IFI44, THOC2, CLU, NEAT1, CARD8, GPNMB, EFNA2, BTG2, MYCBP2, CFLAR, VIM, CTSK,
ETNK1, RORA, P4HA2, NDRG1, ZNF780A, AKR1C3, ZNF266, ZNF345, SOCS3, MRTFA, TNFSF10, RAD51C, PNN, NREP, ATP2B4, MTF2, ZFP62, SLC1A4, MRPS7, DDX17, DYNC2LI1, MXI1, CDC25B, PDE4DIP, DPY19L4,
DMTF1, MRPS12, SRSF5, C3, TCF7L2, PPP1R3C, CENPF, USP1, CDK6, PDE2A, ZNF235, ORAI3, CHD9, ETS1, SOCS2, EFHC1, PCMTD1, ABCA1, TACC1, AKAP7, PLK2, LGALS3, BCL2, ZNF112
